Gene set: Involutional Paraphrenia
Species: Homo sapiens
Database: Harmonizome dataset DisGeNET Gene-Disease Associations
Link: https://www.disgenet.org/browser/0/1/0/C1571983
Set type: disease
Association: gene-disease associations curated from genetic association studies
Measurement: genetic association by data aggregation from genome-wide association and other genetic association studies

Genes (25):
MPO, HTR2A, IFI6, GAL, CAT, ISG15, CACNA1C, NR4A1, EDN1, GAD2, CRHR1, SOD2, GALR1, FKBP5, IL2, TPH2, GAD1, TAC1, GALR3, SLC6A4, GALR2, XDH, RELN, FREM3, IFI44L
